Gene list: Mouse 359 OPC
Species: Mus musculus
Database: Enrichr library Allen Brain Atlas 10x scRNA 2021
Set type: marker genes of a cell type
Resource: https://portal.brain-map.org/

Up-regulated or higher (34):
- Sh3d19 (SH3 domain protein D19)
- Serpine2 (serine (or cysteine) peptidase inhibitor, clade E, member 2)
- Nckap5 (NCK-associated protein 5)
- Lhfpl3 (lipoma HMGIC fusion partner-like 3)
- Usp24 (ubiquitin specific peptidase 24)
- Hip1 (huntingtin interacting protein 1)
- Gm3764 (predicted gene 3764)
- Cspg5 (chondroitin sulfate proteoglycan 5)
- GM20388
- Maml2 (mastermind like transcriptional coactivator 2)
- Ptprz1 (protein tyrosine phosphatase receptor type Z, polypeptide 1)
- Arl2bp (ADP-ribosylation factor-like 2 binding protein)
- Xylt1 (xylosyltransferase 1)
- Gpt2 (glutamic pyruvate transaminase (alanine aminotransferase) 2)
- Epn2 (epsin 2)
- Armh4 (armadillo-like helical domain containing 4)
- Malat1 (metastasis associated lung adenocarcinoma transcript 1 (non-coding RNA))
- Zfp462 (zinc finger protein 462)
- Mir9-3hg (Mir9-3 host gene)
- Lrp1 (low density lipoprotein receptor-related protein 1)
- Gm4876 (predicted gene 4876)
- Zeb1 (zinc finger E-box binding homeobox 1)
- Cdo1 (cysteine dioxygenase 1, cytosolic)
- Rgcc (regulator of cell cycle)
- Arhgap31 (Rho GTPase activating protein 31)
- Pcdh11x (protocadherin 11 X-linked)
- Ampd3 (adenosine monophosphate deaminase 3)
- Gpc5 (glypican 5)
- Qki (quaking, KH domain containing RNA binding)
- Tnr (tenascin R)
- Gm2a (GM2 ganglioside activator protein)
- Cacng4 (calcium channel, voltage-dependent, gamma subunit 4)
- Fchsd2 (FCH and double SH3 domains 2)
- Vcan (versican)

Down-regulated or lower (841):
1110004F10Rik, 1700030F04Rik, 2900097C17RIK, A230057D06Rik, Aak1, Abhd12, Abhd18, Abi2, Abr, AC149090.1, AC154200.1, Actg1, Adam22, Adam23, Aff4, Agbl4, Ago3, Ahcyl2, Ahi1, Ak5, Akap6, Akap8l, Akt3, Ambra1, Amph,
Ankhd1, Ankrd12, Ankrd17, Ap2b1, Ap3s1, Apba1, Apba2, Apc, Aplp2, App, Araf, Arf3, Arf4, Arf5, Arglu1, Arhgap26, Arhgap32, Arhgef12, Arhgef9, Arid1a, Arid1b, Arid4b, Arih1, Arl3, Arl6ip1,
Arl8b, Arln, Arpp19, Ash1l, Asic2, Astn1, Asxl2, Asxl3, Atcay, Atf2, Atox1, Atp1b1, Atp2a2, Atp2b1, Atp2c1, Atp5f1a, Atp5f1b, Atp5f1e, Atp5if1, Atp5mc2, Atp5mf, Atp5mg, Atp5pf, Atp6v0a1, Atp6v0b,
Atp6v0e2, Atp6v1a, Atp6v1g1, Atp8a1, Atp9a, Atp9b, Atrn, Atrx, Atxn1, Atxn10, Atxn7l3b, B3galt1, B4galt6, Basp1, Bax, Bbip1, BC005537, BC031181, Bclaf1, Bex2, Bex3, Bicd1, Birc6, Bmerb1, Bmpr2,
Bpnt2, Bptf, Braf, Brd10, Brd4, Brk1, Bsg, Btaf1, Btbd9, Cacna1a, Cacna1c, Cacna1d, Cacna1e, Cacna2d1, Cacna2d3, Cacnb4, Cadm1, Cadps, Calm1, Calm2, Calm3, Calr, Camk2n1, Camta1, Canx,
Cap2, Caprin1, Cbx5, Ccar1, Cd47, Cdc26, Cdc37l1, Cdc42, Cdc42bpa, Cdc42se2, Cdc50a, Cdip1, Cdk12, Cdk17, Cdr1os, Cdv3, Celf1, Cers4, Cfl1, Chd9, Chn1, Chtop, Cisd1, Clasp1, Clasp2,
Clcn3, Clcn4, Clip3, Clock, Clstn1, Cltc, Cnbp, Cnot4, Cnot6, Cnrip1, Coa3, Cops9, Cox14, Cox6a1, Cox6b1, Cox6c, Cox7a2, Cox7a2l, Cox7b, Cox7c, Cox8a, Coxfa4, Cpe, Cpeb3, Cplane1,
Cpsf6, Crebbp, Csde1, Csnk1a1, Csrnp3, Cstpp1, Ctsb, Ctxn1, Cyfip2, Cyrib, D8Ertd738e, Dab1, Dcaf6, Dclk1, Dctn4, Ddah1, Ddx17, Ddx3x, Ddx5, Ddx50, Dennd5a, Dennd5b, Dgki, Cit, Dhx30,
Dip2c, Dis3l2, Dlgap4, Dmxl1, Dnaaf9, Dnajc5, Dnmt3a, Dock3, Dpysl2, Dst, Dtnb, Dtx3, Dync1h1, Dync1li2, Dynll1, Dynll2, Dynlrb1, Eef1a1, Eef1g, Eef2, Ehbp1, Ehmt1, Eif1, Eif1b, Eif4a2,
Eif4g2, Eif4g3, Eif4h, Eif5a, Eif5b, Elavl3, Elavl4, Emc10, Eml5, Eml6, Enox1, Epha5, Erc2, Etnk1, Exoc6b, Faf1, Fam168a, Fam171b, Fam174a, Fam219a, Fau, Fbxl17, Fbxo11, Fgfr2, Fis1,
Fkbp1a, Fmn2, Fnip1, Fth1, Fto, Fubp1, Fus, Rufy3, Gabarap, Gabarapl1, Gabarapl2, Gabbr1, Gabbr2, Gabrb1, Gabrb3, Gabrg3, Gapvd1, Gatad2b, Gdi1, Ggps1, Gigyf2, Glg1, Glrb, Gm10036, Gm10073,
Gm10076, GM26694, GM26848, Gm26917, Gm43713, Gnao1, Gnaq, Gnas, Gnb1, Gng3, Golm2, Gpatch8, Gphn, Gpr158, Gpx4, Grik5, Grip1, Gsk3b, Gucy1a2, H2az1, Hdgfl3, Hecw2, Helz, Heph, Herc1,
Higd2a, Hint1, Hivep2, Hmg20a, Hmgb1, Hmgn3, Hnrnpa1, Hnrnpa2b1, Hnrnpa3, Hnrnpc, Hnrnpdl, Hnrnph3, Hnrnpk, Hnrnpu, Hook3, Hp1bp3, Hsbp1, Hsp90ab1, Hsp90b1, Hspa8, Hspe1, Insr, Itfg1, Itm2b, Bri3, Itm2c,
Itsn2, Jakmip2, Jtb, Jund, Kalrn, Kansl1, Kcnab1, Kcnb2, Kcnh7, Kcnip4, Kcnma1, Kcnq1ot1, Kcnq3, Kcnq5, Kdm4c, Khdrbs3, Kidins220, Kif1a, Kif1b, Kif5b, Kifap3, Klhdc10, Klhl7, Kmt2a, Kmt2e,
Krit1, Ktn1, Large1, Lcor, Lmbrd1, Lncpint, Lrfn5, Lrrc7, Luc7l2, Luc7l3, Ly6h, Macf1, Mad1l1, Man1a2, Map1b, Map1lc3a, Map4, Map7d2, Mapk1, Mapk10, Mapkap1, Mapre2, Mapt, Mark3, Mast2,
Mat2a, Matr3, Pcm1, Mbd5, Mbnl2, Mcrip1, Med13l, Med28, Mef2a, Megf9, Mff, Micos10, Mif, Mir9-2hg, Mkln1, Mlf2, Mllt10, Mllt3, Morf4l2, Mpc1, Pfn2, Mrfap1, Mrps24, Mrps33, mt-Nd3,
mt-Nd4l, mt-Nd5, Mt3, Psap, Mtcl1, Mtcl3, Mtif2, Mtpn, Mycbp2, Myo5a, Myo9a, Myt1l, N4bp2l2, Nalcn, Nap1l5, Nbea, Ncbp2as2, Nckap1, Ncoa1, Ncoa2, Ncor1, Drg1, Ndufa2, Ndufa7, Ndufs4,
Nedd4, Nedd8, Nenf, Nfasc, Nfix, Nisch, Nkain2, Nktr, Nlgn2, Nlk, Nlrc4, Nol4, Npdc1, Npepps, Nptn, Nrcam, Nrg1, Nsd1, Nsd2, Nsd3, Nsf, Nsg2, Nsmce2, Nudcd3, Nxf1,
Oaz1, Oaz2, Ogt, Olfm1, Orc5, Osbpl6, Otud7a, Oxct1, Oxr1, Pafah1b1, Paip2, Pak3, Pak5, Pam, Pan3, Papola, Pbrm1, Pcbp2, Pclo, Pcmt1, Pcmtd1, Pcnp, Pcsk1n, Pcsk2, Pde10a,
Pde1a, Pde4dip, Pds5b, Pea15a, Pebp1, Phactr1, Phf20, Phf20l1, Phip, Pi4ka, Pja2, Pkm, Pkn2, Plekha5, Plppr4, Pnisr, Pnkd, Polr1d, Ppdpf, Ppfia2, Ppig, Ppm1e, Ppp1cb, Ppp1r12a, Ppp1r12b,
Ppp1r9a, Ppp2ca, Ppp2r5c, Ppp3cb, Ppp6r2, Ppp6r3, Prickle2, Prkar1a, Prkce, Prpf4b, Prrc2b, Prrc2c, Psip1, Psme4, Ptbp2, Pten, Ptges3, Ptk2, Ptma, Ptms, Ptp4a2, Ptpn9, Ptprn, Ptprn2, Ptprs,
Pum1, Pum2, Pura, Purg, R3hdm1, R3hdm2, Rab10, Rab14, Rab1a, Rab28, Rab2a, Rab3c, Rab6a, Rabep1, Rabgap1, Rabgap1l, Rabl6, Rac1, Ralbp1, Ralgapa1, Rap1gds1, Rapgef2, Raph1, Rasal2, Rasgrf1,
Rbbp6, Rbm25, Rbm26, Rbm5, Rbm6, Rbx1, Rc3h1, Reep1, Rfx7, Rgs17, Rgs7bp, Rims2, Rit2, Rmdn1, Rnf11, Rnf187, Rnf7, Rpl10a, Rpl11, Rpl14, Rpl17, Rpl18, Rpl18a, Rpl19, Rpl21,
Rpl23, Rpl24, Rpl26, Rpl27-ps3, Rpl27a, Rpl28, Rpl29, Rpl32, Rpl34, Rpl35a, Rpl35rt, Rpl36, Rpl37, Rpl37a, Rpl39, Rpl4, Rpl41, Rpl6, Rpl7, Rpl8, Rpl9-ps6, Rplp0, Rplp1, Rps11, Rps14,
Rps15, Rps16, Rps18, Rps18-ps5, Rps19, Rps20, Rps23, Rps24, Rps25, Rps26, Rps27a, Rps27rt, Rps28, Rps29, Rps3, Rps3a1, Rps4x, Rps5, Rps6, Rps8, Rps9, Rpsa, Rrm2b, Rsbn1l, Rsf1,
Rsrc2, Rsrp1, Rtf1, Rtn1, Rtn3, Rtn4, Runx1t1, Samd12, Samtor, Sbf2, Sbno1, Scamp5, Scfd1, Scg5, Scn1a, Scn2a, Scn8a, Scoc, Sec62, Sel1l, Selenok, Selenom, Selenot, Sem1, Senp6,
Senp7, Septin7, Serbp1, Serf2, Serinc1, Set, Setbp1, Setd5, Aig1, Sgip1, Sh3gl2, Sipa1l1, Skp1, Slc16a2, Slc22a17, Slc25a4, Slc2a13, Slc4a10, Sltm, Smarca2, Smdt1, Smg6, Smim10l1, Smim48, Smim7,
Snap25, Snap91, Snca, Snhg11, Snrnp48, Snrnp70, Snx3, Sobp, Son, Sorbs1, Sorbs2, Spag5, Spag6l, Spag9, Spire1, Spock2, Spop, Sppl3, Sptan1, Sptbn1, Add1, Srek1, Srgap2, Srgap3, Srp14,
Srpk2, Srrm2, Srsf10, Srsf11, Srsf3, Srsf5, Srsf7, Ss18l2, Ssbp2, Ssh2, Ssr1, St13, Stag1, Stau2, Stmn3, Strbp, Strn3, Stxbp5l, Sub1, Sumf1, Sumo1, Sumo2, Sybu, Syn1, Syn2,
Syne1, Synj1, Syt1, Taf1c, Tanc2, Taok1, Taok3, Tcaf1, Tceal9, Tecpr2, Tenm2, Thoc2, Thra, Thrb, Timm13, Tle5, Tm2d1, Tma7, Tmcc1, Tmed10, Tmed2, Tmed9, Tmem106b, Tmem178b, Tmem234,
Tmem256, Tmem59, Tmsb10, Tmx4, Tnik, Tnks2, Tnrc6b, Tnrc6c, Tom1l2, Top1, Top2b, Tpt1, Trappc9, Trim2, Trim35, Trim44, Trim9, Trio, Trip12, Trpm7, Tspan13, Tspan7, Ttc14, Ttc19, Ttc3,
Tubb4a, Tut4, Uba52rt, Ubb, Ube2d2a, Ube2d3, Ube2e2, Ube2h, Ube2k, Ube2r2, Ube2w, Ube3a, Ube3c, Ubl3, Ubn2, Ubr3, Ubxn4, Uhrf2, Ulk2, Unc79, Unc80, Upp2, Uqcr10, Uqcr11, Uqcrh,
Uqcrq, Usp32, Usp34, Usp37, Vamp2, Vamp4, Vapa, Vmp1, Vps13a, Vps13b, Vsnl1, Vti1b, Wac, Wdfy3, Wdr33, Wdr7, Wdr89, Xkr4, Xpo7, Yaf2, Ypel3, Ywhab, Ywhae, Ywhag, Ywhah,
Ywhaq, Ywhaz, Zbtb38, Zbtb7a, Zcchc7, Zfp148, Zfp536, Zfp638, Zfp706, Zfr, Zfyve9, Zmym4, Zmynd11, Zmynd8, Zwint
